Disease: T-cell acute lymphoblastic leukemia
Species: Saccharomyces cerevisiae S288C
Database: Alliance of Genome Resources disease annotations
Description: An acute lymphoblastic leukemia that is characterized by too many T-cell lymphoblasts found in the bone marrow and blood.
Identifier: DOID:5603
Synonyms: acute T-cell leukemia; acute T-cell leukemias; acute T-lymphocytic leukemia; acute T-lymphocytic leukemias; Early T cell progenitor acute lymphoblastic leukemia; MYB-RELATED CONDITION
Parent terms: is a T-cell non-Hodgkin lymphoma; is a acute lymphoblastic leukemia
Child terms with annotated genes: adult T-cell leukemia/lymphoma (1)
Evidence codes: IEA electronic annotation; IMP mutant phenotype; ISS sequence or structural similarity

Associated genes (11):
- RPL5 (60S ribosomal protein uL18 RPL5): implicated via orthology, IEA based on RPL5 (Hsa)
- GRE3 (trifunctional aldehyde reductase/xylose reductase/glucose 1-dehydrogenase (NADP(+))): implicated via orthology, IEA based on AKR1C3 (Hsa)
- NUP100 (FG-nucleoporin NUP100): implicated via orthology, IEA based on NUP98 (Hsa)
- RPL10 (60S ribosomal protein uL16 RPL10): implicated, IMP PMID:24706786; ISS based on RPL10 (Hsa) PMID:24706786
- YPR1 (trifunctional aldehyde reductase/carbonyl reductase (NADPH)/glucose 1-dehydrogenase (NADP(+)) YPR1): implicated via orthology, IEA based on AKR1C3 (Hsa)
- NUP145 (nucleocytoplasmic transporter NUP145): implicated via orthology, IEA based on NUP98 (Hsa)
- GCY1 (glycerol 2-dehydrogenase (NADP(+)) GCY1): implicated via orthology, IEA based on AKR1C3 (Hsa)
- NUP116 (FG-nucleoporin NUP116): implicated via orthology, IEA based on NUP98 (Hsa)
- YJR096W (aldo-keto reductase superfamily protein): implicated via orthology, IEA based on AKR1C3 (Hsa)
- RPL11A (60S ribosomal protein uL5 RPL11A): implicated via orthology, IEA based on RPL11 (Hsa)
- RPL11B (60S ribosomal protein uL5 RPL11B): implicated via orthology, IEA based on RPL11 (Hsa)

Further genes annotated to more specific terms (1):
BAS1
